Organism: Homo sapiens
Source: miEAA, NPInter mature

microRNAs (45):
hsa-miR-1-3p, hsa-miR-106a-3p, hsa-miR-106b-3p, hsa-miR-1321, hsa-miR-134-5p, hsa-miR-145-3p, hsa-miR-150-3p, hsa-miR-17-3p, hsa-miR-190a-5p, hsa-miR-193a-3p, hsa-miR-206, hsa-miR-20a-3p, hsa-miR-20b-3p, hsa-miR-21-3p, hsa-miR-2110, hsa-miR-2113, hsa-miR-26a-2-3p, hsa-miR-3118, hsa-miR-3121-3p, hsa-miR-3126-3p, hsa-miR-3139, hsa-miR-3168, hsa-miR-3173-3p, hsa-miR-3202, hsa-miR-324-3p,
hsa-miR-367-3p, hsa-miR-409-3p, hsa-miR-4282, hsa-miR-4288, hsa-miR-449c-3p, hsa-miR-513a-3p, hsa-miR-519a-3p, hsa-miR-519b-3p, hsa-miR-519c-3p, hsa-miR-519d-3p, hsa-miR-520a-3p, hsa-miR-525-3p, hsa-miR-526b-3p, hsa-miR-548n, hsa-miR-607, hsa-miR-613, hsa-miR-629-3p, hsa-miR-632, hsa-miR-636, hsa-miR-93-3p

microRNA set: SLC41A1
